Naive Thymus-Derived CD4-positive, Alpha-Beta T cell - Spleen
Homo sapiens, Enrichr library HuBMAP ASCTplusB augmented 2022

Set type: marker genes of a cell type
Resource: https://hubmapconsortium.github.io/ccf-asct-reporter/

Genes (104):
UBE2B, PAPOLA, CD8A, NEK7, RAB22A, PYROXD1, PPTC7, USP28, AP1S2, BIRC2, CACUL1, CREBL2, CD4, SMAP2, RBL2, HEXB, ARAP2, KLF6, HPS5, CTSL, YWHAZ, LUC7L2, MOB1A, SOS2, PPM1B,
PTPRC, STIM2, RBM39, SNX20, SMC5, APAF1, CD3E, CD247, ABHD13, CYTIP, CAP1, WIPF1, PPP2R5E, STK40, CD48, CD96, RNF6, KDM7A, TIPARP, ITK, HCLS1, RUNX3, NFKB1, CCNI, ACTR3,
TUBA4A, PRKX, MALT1, ARPC2, NEDD9, ARL4C, FBXL3, CEP85L, RFTN1, ACSL3, UFL1, PFN1, ARRB2, SIRT1, THEMIS, RBMXL1, STK17B, SGPP1, SH2B3, IL10RA, PIK3CA, PRKCQ, CAB39, B4GALT1, ARF6,
GNAI2, CHD1, LCP1, PARP8, WWP1, CYLD, BLTP3B, TET2, TNFAIP3, USP12, SLK, BIRC3, SLC25A24, IQGAP1, ZAP70, PIP4K2A, JAK1, TP53BP2, SMCHD1, PRKAR2A, MAP3K1, NAMPT, STX6, PRKAR1A, MDFIC,
ERO1A, SRSF5, ZBTB24, RNF149
